double negative thymocyte 3, thymus
Homo sapiens, Human Reference Atlas ASCT+B tables

Located in: thymus subcapsular epithelium
Organ: thymus
References: Lavaert M, Liang KL, Vandamme N, Park JE, Roels J, Kowalczyk MS, Li B, Ashenberg O, Tabaka M, Dionne D, Tickle TL, Slyper M, Rozenblatt-Rosen O, Vandekerckhove B, Leclercq G, Regev A, Van Vlierberghe P, Guilliams M, Teichmann SA, Saeys Y, Taghon T. Integrated scRNA-Seq Identifies Human Postnatal Thymus Seeding Progenitors and Regulatory Dynamics of Differentiating Immature Thymocytes. Immunity. 2020 Jun 16;52(6):1088-1104.e6. doi: 10.1016/j.immuni.2020.03.019. Epub 2020 Apr 17. PMID: 32304633.; https://doi.org/10.1016/j.immuni.2020.03.019; https://doi.org/10.3389/fimmu.2019.00447.

Gene markers (9):
- RAG2 (recombination activating 2)
- GATA3 (GATA binding protein 3)
- CD7 (CD7 molecule)
- PTCRA (pre T cell antigen receptor alpha)
- CD34 (CD34 molecule)
- CD3E (CD3 epsilon subunit of T-cell receptor complex)
- BCL11B (BCL11 transcription factor B)
- TCF7 (transcription factor 7)
- MME (membrane metalloendopeptidase)

Protein markers (2):
- CD5+
- CD7+
